# GAUCGAC

Organism: Rattus norvegicus
Source: miEAA, miRBase Seed family mature

microRNAs (1):
- rno-miR-369-5p
